Gene set: GOBP_PROTEIN_DEACYLATION
Species: Homo sapiens
Database: MSigDB 2026.2.Hs, GO biological process
Description: protein deacylation
Exact source: GO:0035601

Members (35):
- ABHD10 (abhydrolase domain containing 10, depalmitoylase)
- ABHD17A (abhydrolase domain containing 17A, depalmitoylase)
- ABHD17B (abhydrolase domain containing 17B, depalmitoylase)
- ABHD17C (abhydrolase domain containing 17C, depalmitoylase)
- BEX4 (brain expressed X-linked 4)
- BRMS1 (BRMS1 transcriptional repressor and anoikis regulator)
- CCAR2 (cell cycle and apoptosis regulator 2)
- DR1 (down-regulator of transcription 1)
- EP300 (EP300 lysine acetyltransferase)
- FLNA (filamin A)
- FRY (FRY microtubule binding protein)
- HDAC3 (histone deacetylase 3)
- HDAC6 (histone deacetylase 6)
- HDAC7 (histone deacetylase 7)
- KAT14 (lysine acetyltransferase 14)
- KAT2A (lysine acetyltransferase 2A)
- LYPLA1 (lysophospholipase 1)
- MBIP (MAP3K12 binding inhibitory protein 1)
- NNMT (nicotinamide N-methyltransferase)
- NOTUM (notum, palmitoleoyl-protein carboxylesterase)
- PPT1 (palmitoyl-protein thioesterase 1)
- SGF29 (SAGA complex associated factor 29)
- SIRT1 (sirtuin 1)
- SIRT2 (sirtuin 2)
- SIRT3 (sirtuin 3)
- SIRT4 (sirtuin 4)
- SIRT5 (sirtuin 5)
- SIRT6 (sirtuin 6)
- SIRT7 (sirtuin 7)
- TADA2A (transcriptional adaptor 2A)
- TADA3 (transcriptional adaptor 3)
- TPPP (tubulin polymerization promoting protein)
- WDR5 (WD repeat domain 5)
- YEATS2 (YEATS domain containing 2)
- ZZZ3 (zinc finger ZZ-type containing 3)
